# metal resistance: decreased (sodium(1+))

Organism: Nakaseomyces glabratus CBS 138
Source: Candida Genome Database phenotype annotations

Genes whose perturbation gives this phenotype (1):
- TRK1 (Trk1p): null, haploid, classical genetics PMID:27058598

Parent terms: is a metal resistance: decreased
